Organism: Rattus norvegicus
Source: DrugCentral

Targets (7):
- Grin3a (glutamate ionotropic receptor NMDA type subunit 3A): pKi 6.77; ion channel
- Grin2b (glutamate ionotropic receptor NMDA type subunit 2B): pKi 6.77; ion channel
- Grin2a (glutamate ionotropic receptor NMDA type subunit 2A): pKi 6.77; ion channel
- Grin2c (glutamate ionotropic receptor NMDA type subunit 2C): pKi 6.77; ion channel
- Grin1 (glutamate ionotropic receptor NMDA type subunit 1): pIC50 6.6; ion channel
- Grin3b (glutamate ionotropic receptor NMDA type subunit 3B): pKi 6.77; ion channel
- Grin2d (glutamate ionotropic receptor NMDA type subunit 2D): pKi 6.77; ion channel

Compound: glycine
